PMC8443274-mmc3.xlsx-T Cell Marker panel-Table S2 Mass Cytometry KPC PDA Tumors Ex Vivo - MNB And T Cell Panels Barcoding Related To Figure 2 DYRK1A
Homo sapiens, Enrichr library Rummagene kinases

Study: PMC8443274
Set type: gene sets mined from supplementary tables of open-access papers
Resource: https://rummagene.com/

Genes (28):
- IL7R (interleukin 7 receptor)
- HAVCR2 (hepatitis A virus cellular receptor 2)
- TBX21 (T-box transcription factor 21)
- CD101 (CD101 molecule)
- SELL (selectin L)
- CD27 (CD27 molecule)
- CD44 (CD44 molecule (IN blood group))
- GZMH (granzyme H)
- CD4 (CD4 molecule)
- TNFRSF18 (TNF receptor superfamily member 18)
- TNFRSF4 (TNF receptor superfamily member 4)
- CTLA4 (cytotoxic T-lymphocyte associated protein 4)
- ENTPD1 (ectonucleoside triphosphate diphosphohydrolase 1)
- TIGIT (T cell immunoreceptor with Ig and ITIM domains)
- CD69 (CD69 molecule)
- ITGAE (integrin subunit alpha E)
- CD38 (CD38 molecule)
- SLAMF1 (signaling lymphocytic activation molecule family member 1)
- HNF1A (HNF1 homeobox A)
- KLRG1 (killer cell lectin like receptor G1)
- ICOS (inducible T cell costimulator)
- CXCR3 (C-X-C motif chemokine receptor 3)
- GATA3 (GATA binding protein 3)
- EOMES (eomesodermin)
- GZMB (granzyme B)
- FOXP3 (forkhead box P3)
- LAG3 (lymphocyte activating 3)
- PTPRC (protein tyrosine phosphatase receptor type C)
